increased circulating glycine level
Mus musculus, Mouse Genome Informatics, Mammalian Phenotype annotations of single-gene genotypes

increase in the amount per unit of blood of glycine, the simplest (and the only achiral) proteinogenic amino acid that has a single hydrogen atom as its side chain

Identifier: MP:0030655
Synonyms: glycinaemia; glycinemia; hyperglycinaemia; hyperglycinemia
Parent terms: is a increased circulating amino acid level; is a abnormal circulating glycine level; is a increased glycine level

Genes whose perturbation gives this phenotype (4):
- Ndufs4 (NADH:ubiquinone oxidoreductase core subunit S4): Ndufs4<fky>/Ndufs4<fky> PMID:22535952
- sar (sarcosinemia autosomal recessive): sar/sar PMID:1372986
- Mmut (methylmalonyl-Coenzyme A mutase): Mmut<tm1.1Mrb>/Mmut<tm1.1Mrb> PMID:27519416; Mmut<tm1Pai>/Mmut<tm1.1Mrb> PMID:27519416
- Gldc (glycine decarboxylase): Gldc<Gt(EUCG0001d02)Hmgu>/Gldc<Gt(EUCG0001d02)Hmgu> PMID:25736695
